Organism: Homo sapiens
Source: Enrichr library Rummagene signatures
Set type: gene sets mined from supplementary tables of open-access papers
Resource: https://rummagene.com/

Labelled up (32):
- HSPA8 (heat shock protein family A (Hsp70) member 8)
- HSP90B1 (heat shock protein 90 beta family member 1)
- LAMP2 (lysosome associated membrane protein 2)
- RAB7A (RAB7A, member RAS oncogene family)
- DNM2 (dynamin 2)
- CS (citrate synthase)
- RAB11A (RAB11A, member RAS oncogene family)
- HSP90AA1 (heat shock protein 90 alpha family class A member 1)
- VDAC1 (voltage dependent anion channel 1)
- HSP90B2P (heat shock protein 90 beta family member 2, pseudogene)
- CLTC (clathrin heavy chain)
- LDHA (lactate dehydrogenase A)
- VCP (valosin containing protein)
- TLR4 (toll like receptor 4)
- CTSB (cathepsin B)
- CANX (calnexin)
- HSPA5 (heat shock protein family A (Hsp70) member 5)
- RHOA (ras homolog family member A)
- VPS35 (VPS35 retromer complex component)
- GSK3B (glycogen synthase kinase 3 beta)
- CD44 (CD44 molecule (IN blood group))
- EGFR (epidermal growth factor receptor)
- ANXA5 (annexin A5)
- HSP90AA4P (heat shock protein 90 alpha family class A member 4, pseudogene)
- TXNRD1 (thioredoxin reductase 1)
- ARF1 (ARF GTPase 1)
- CALR (calreticulin)
- MDH2 (malate dehydrogenase 2)
- ITGB1 (integrin subunit beta 1)
- PDIA3 (protein disulfide isomerase family A member 3)
- MDH1 (malate dehydrogenase 1)
- RAB7B (RAB7B, member RAS oncogene family)

Set: PMC9730246-Table 2.xlsx-Hub genes-DEX Val Up
Study: PMC9730246
